# isoliquiritigenin

Organism: Homo sapiens
Source: Harmonizome dataset CTD Gene-Chemical Interactions
Set type: chemical
Association: gene-chemical associations by manual literature curation
Measurement: association by literature curation

A member of the class of chalcones that is trans-chalcone hydroxylated at C-2', -4 and -4'. (Chemical Entities of Biological Interest Ontology, CHEBI_310312)

Genes (45):
MAPK1, STAT3, CYP2E1, MAPK3, CASP3, UGT1A7, AHR, MMP2, RELA, MRC1, UGT1A10, PTGS2, BIRC3, TNF, BCL2, UGT1A9, NFKB1, AKT1, CYP1A1, IL10, IL1RN, SLC6A3, CHUK, UGT1A1, BCL2L1,
NOS2, BIRC2, PDK1, PTGER4, TGFB1, CYP4A11, NFKBIA, IL6, SLC2A1, CASP9, GFAP, SOD2, AFP, CYP1B1, PARP1, UGT1A8, IFNG, ARG1, CAT, MMP9

Link: http://ctdbase.org/detail.go?type=chem&acc=C040920
